Gene set: Primary somatosensory area, lower limb, layer 2/3
Species: Mus musculus
Database: Enrichr library Allen Brain Atlas
Set type: genes expressed above or below the brain average in a brain structure
Resource: http://www.brain-map.org/

Up-regulated or higher (301):
Melk, Fxyd4, Dlgap3, Mtr, Man1a2, Cdca3, Dhx38, Kdm4b, Ttc13, Dmrt2, Asgr2, Foxh1, Mmp20, Wdr25, Plxna2, Fadd, Cdhr2, Dctn6, C17ORF99, Lipn, Fbxl7, Spag5, Ncaph, Hgf, Met, Kcnv1,
Edn2, Rad51c, Sypl2, Gnrhr, Pde6h, Tada1, Rdm1, Gadd45b, Gpr119, Usp51, Arhgap30, Selenok, Cxcl17, Eif4ebp1, Ovgp1, Lipg, Vps50, Dhrs7c, LOC101928761, Krt35, Noc4l, Diaph3, C2ORF82, Bpifa2, Dpp3,
Brf2, Rpl27, Ift70b, Mrps17, Tbc1d22b, Exosc10, Tusc1, Fezf2, Foxg1, Wdr38, Tmem167, Ddn, Prex1, Nln, Ranbp3, Zbtb45, CYP4F8, Myom3, Cyld, Klhl4, Zc4h2, Hoxc12, Slc9a9, Extl1, Psmg3,
Rgs20, CLEC18B, Fst, Alx1, Bmp1, Tdp1, Map4k1, Plpp2, Igfbp6, Fzd3, Rragd, Tcp11x2, Trim28, Tlnrd1, Trim11, Egln1, Acer1, Slc4a11, Hoxa6, Setd2, Myh3, Pcdhb4, Cdh19, Prps1l1, Eras,
Mei4, Il17ra, Pcdha6, Padi4, Sidt1, Igfn1, Stard3, Mkrn2, ZNF282, Dnase1l2, Plxnd1, Ccdc18, Mboat2, Mrpl53, Slc9a5, Pex13, Mettl6, Rbp2, Pak5, Krt77, Stard8, Myl2, Ugt1a1, Pop1, Zfand1,
Pak6, Abcb7, Tep1, Smchd1, Gca, Abhd14a, Oip5, Rgmb, Tdg, Adamdec1, Spats2l, Nectin3, Fzd1, Dusp18, Mad2l2, Utp25, Enpp2, C17ORF53, Stoml3, Tmem215, Kcnh3, ZNF567, Tmprss11e, Rbm7, Prickle1,
Slc27a5, Tgm4, Lsm6, Gpam, Eps8l3, Procr, C7ORF55, Nckap1l, Tnfrsf18, Rbbp7, MRGPRX4, Pla2g2e, Vip, Wdr83, Cdk19, Myo1b, Gins2, Fuz, Adat1, Rad54l2, Rfwd3, Samd4, Sbno1, Acsm3, REG1A,
ZNF416, UGT2B10, Ces4a, Scgb3a2, Tg, Inpp5d, Qtman, Unc45a, Satl1, Fgf8, Gpa33, Zfp451, Smtnl1, Tmem132d, Nol4, Efna5, Stat4, Adora2b, C10ORF2, Adrb1, Sirt6, Spry2, Acrv1, Nudt6, Ctu1,
Apobec4, C11ORF68, Acap1, Rab17, Ormdl2, Tent4a, Lrg1, Sinhcaf, Ttbk1, Trim47, Chrm3, Icam2, Katnal1, C17ORF50, Tmem129, Ms4a7, Sephs2, Rfesd, Cebpe, Dtx4, Poldip2, Map7d3, Rnf213, Asf1a, Hmgcr,
Dhh, Nr4a1, P3h2, Psmb10, Dhx8, Psmb3, A2ml1, Vasn, Rab6a, Rrm2b, Cdk15, Tbc1d16, Poli, Klrg2, Ppfia2, Ccin, Sema3g, Glt8d2, Acer3, Thumpd2, Mpz, Tmem42, Pde7b, Id2, Acyp1,
Arf3, Hpgds, Syt7, Wnt10a, Rasgef1c, Mapk4, Prpf4, Caprin2, Eef2kmt, C2cd4a, Dact2, Opn1sw, Lmtk2, Pdzrn3, Fzd9, Lrrc30, Etv2, Ncapg, Cyb5d1, Septin8, Whr1, Hscb, Polr2g, Sec13, Ubtd2,
Tlr1, Slc26a9, Haus3, Atoh8, Cbr3, Epor, Rac3, Ppp1r37, Tsga10ip, Mylk3, Pias3, Inhba, Foxc1, Arpp19, Mtx1, Acvr1c, Klhl10, Rassf3, Enc1, Zdhhc8, Ptgfrn, Hsh2d, Plekha4, F2rl1, Rbm11

Down-regulated or lower (300):
Abat, Abcd4, Ablim2, Acad9, Acsl5, Actb, Adam28, Adh5, Adprh, Akt1, Aldoc, Alkbh8, Apc, Apc2, Aplp1, Apoe, Arhgef10, Arl2, Arl6ip1, Arl8a, Arpc5l, Arrdc3, Dok1, Art5, Aspa,
Atp11a, Atp1a2, Atp2b3, Atp6ap2, Atp6v0b, Aurkaip1, Bach1, Batf, Bbs2, Bcan, Bcat1, Bcl2l1, Bcl3, Bpi, Brca1, Bzw1, C19ORF81, C6ORF136, Ca2, Cacna2d2, Canx, Ccdc6, Ccdc81, Ccm2, Cct4,
Cd209a, Cd81, Cd99l2, Cdc50a, Cdh2, Cdk18, Cdk5rap1, Cds2, Celf4, Cfdp1, Cgnl1, Chchd10, Cherp, Chrnb2, Clcn3, Clcn6, Cldn11, Clk1, Clptm1, Cmtm5, Cntfr, Col16a1, Col24a1, Col6a6, Cope,
Crat, Creb5, Cryab, Ctnna3, Ctsd, CTSV, Daam2, Dcaf11, Dennd5a, Dll1, Dmac2, Dnajc17, Dop1a, Dpysl3, Eea1, Eif3a, Eif4g2, Elavl3, Endod1, Eogt, Ephb1, Eps15, Fa2h, Faim2, Fam120b,
FAM127C, Fam20c, Fastk, Fau, Fbxl13, Fbxw2, Flywch1, Fnbp1, Frmd4b, G3bp2, Galns, Galnt1, Gas6, Gatm, Gc, Gjc3, Gltp, Golga7, Gorasp2, Got2, Grem1, Gsn, Gtf3c1, Haghl, Hdac11,
Hdhd2, Heatr5b, Hk1, Hnrnph1, Hs6st2, Hspa4l, Htr2c, Insig1, Ipo4, Iqch, Itpk1, Itsn1, Keap1, KIAA0100, KIAA0930, Kif2a, Kndc1, Lgals8, Limk2, Llgl2, LOC730159, Lpar1, Ly6g5b, Lypd3, Mafk,
Maged1, Map2k6, Mapre3, Marchf8, Mars1, Mc4r, Mdh2, Mecp2, Mid2, Mmachc, Mobp, Mog, Mrpl37, Mag, Naca, Ncam1, Ncs1, Nde1, Ndrg1, Ndrg2, Ndufa9, Ndufaf2, Ndufv1, Noc3l, Nol12,
Npc1, Nr1i2, Nrsn1, Nrsn2, Nsf, Nus1, Ocln, Olig1, Osbpl9, Pacs2, Paip2b, Pdgfrb, Pdxk, Pelo, Phgdh, Phkb, Pias2, Pigp, Pip5kl1, Pja1, Pla2g4c, Plac8, Plcd1, Plekha3, Plekhb2,
Plekhg3, Plekhh1, Plekhm1, Plp1, Pnkd, Polr2m, Mbp, Prkar1a, Prkar2a, Prrc2c, Psmb11, Psme3, Pygb, Qdpr, Qki, Rab14, Rab21, Ralgds, Rap1gap, Rassf2, Rbm4, Rcn2, Rnf13, Snurf, Rpl17,
Rpl23, Rpl28, Rpl30, Rpl4, Rpn2, Rps27a, Rragc, Rrm1, Rsph6a, Rtkn, Ryr2, S100a16, Sbf1, Sdad1, Sdcbp, Sdr39u1, Selenop, Sema6d, Serinc1, Sgk1, Sh3pxd2b, Sirt2, Slc17a6, Slc25a10, Slc25a11,
Slc35a5, Slc38a1, Slc6a9, Slco3a1, Slfn5, Smad7, Snx20, Sos2, Sox10, Spock2, Spryd3, Srp72, Srxn1, Tbcd, Tbkbp1, Tecr, Tekt4, Timm9, Tln1, Tmem150c, Tmem163, Tmem242, Tmem63a, Tmem9, Tmpo,
Tppp3, Tpt1, Traf3ip2, Trap1, Trp53, Tspan2, Tspan4, Tspan6, Tspyl4, Ttc1, Ttc39a, Tuba1a, TUBA3E, Tubb3, Ube2l3, Ubn2, Uckl1, Vdac3, Vtn, Wdr1, Wscd1, Wtip, Zfp219, Zfp280c, Znrd2
